ARNTL
Homo sapiens, miEAA, NPInter mature

microRNAs (12):
hsa-miR-1298-5p hsa-miR-141-3p hsa-miR-149-3p hsa-miR-20b-3p hsa-miR-300 hsa-miR-381-3p hsa-miR-4329 hsa-miR-518c-3p hsa-miR-549a-3p hsa-miR-664a-3p hsa-miR-7-2-3p hsa-miR-921
